Disease: autosomal dominant Robinow syndrome 2
Species: Xenopus laevis
Database: Alliance of Genome Resources disease annotations
Description: A Robinow syndrome characterized by autosomal dominant inheritance of mesomelic limb shortening, genital hypoplasia, and distinctive facial features that has material basis in heterozygous mutation in the DVL1 gene on chromosome 1p36.
Identifier: DOID:0060765
Synonyms: DRS2; DVL1-RELATED CONDITION
Parent terms: is a autosomal dominant disease; is a Robinow syndrome
Evidence codes: IEA electronic annotation

Associated genes (2):
- dvl1.S (dishevelled segment polarity protein 1 S homeolog): implicated via orthology, IEA based on DVL1 (Hsa)
- dvl1.L (dishevelled segment polarity protein 1 L homeolog): implicated via orthology, IEA based on DVL1 (Hsa)
